Set: RPT6
Organism: Saccharomyces cerevisiae
Source: YeastEnrichr library PPI Hubs BioGRID 2018
Set type: interaction partners of the named gene

Genes (112):
- AME1 (Ame1p)
- ARO1 (pentafunctional protein ARO1p)
- BFR1 (Bfr1p)
- BLM10 (proteasome activator BLM10)
- BMS1 (GTPase BMS1)
- BRE5 (Bre5p)
- CCR4 (CCR4-NOT core exoribonuclease subunit CCR4)
- CDC28 (cyclin-dependent serine/threonine-protein kinase CDC28)
- CDC31 (centrin)
- CDC39 (CCR4-NOT core subunit CDC39)
- CDC5 (polo kinase CDC5)
- CRM1 (exportin CRM1)
- CSE4 (centromeric DNA-binding histone H3-like protein CSE4)
- CTK1 (cyclin-dependent serine/threonine protein kinase CTK1)
- DBP2 (DEAD-box ATP-dependent RNA helicase DBP2)
- DHH1 (DExD/H-box ATP-dependent RNA helicase DHH1)
- DIA4 (putative serine--tRNA ligase DIA4)
- ECM29 (Ecm29p)
- END3 (End3p)
- ENT2 (epsin)
- EPL1 (Epl1p)
- ERV25 (Erv25p)
- ESC1 (Esc1p)
- GAL4 (galactose-responsive transcription factor GAL4)
- GCN5 (histone acetyltransferase GCN5)
- GIS2 (mRNA-binding translational activator GIS2)
- GTA1 (Gta1p)
- HPR1 (Hpr1p)
- HSM3 (Hsm3p)
- HSP104 (chaperone ATPase HSP104)
- HSP78 (chaperone ATPase HSP78)
- HUL5 (ubiquitin-ubiquitin ligase HUL5)
- KIN3 (serine/threonine protein kinase KIN3)
- LSP1 (lipid-binding protein LSP1)
- MAD1 (coiled-coil domain-containing protein MAD1)
- MEX67 (Mex67p)
- MLP2 (Mlp2p)
- MMS22 (Mms22p)
- MOT2 (CCR4-NOT core ubiquitin-protein ligase subunit MOT2)
- MPC54 (Mpc54p)
- NAB2 (mRNA-binding protein NAB2)
- NAS2 (Nas2p)
- NAS6 (Nas6p)
- NAT1 (peptide alpha-N-acetyltransferase complex A subunit NAT1)
- NKP2 (Nkp2p)
- NNF1 (MIND complex subunit NNF1)
- NUF2 (kinetochore-associated Ndc80 complex subunit NUF2)
- NUM1 (Num1p)
- PHO4 (phosphate-sensing transcription factor PHO4)
- PMP1 (proteolipid ATPase)
- PRE1 (proteasome core particle subunit beta 4)
- PRE2 (proteasome core particle subunit beta 5)
- PRE9 (proteasome core particle subunit alpha 3)
- RAD23 (Rad23p)
- RAD3 (TFIIH/NER complex ATP-dependent 5'-3' DNA helicase subunit RAD3)
- RAD50 (MRX complex DNA-binding subunit)
- RIX7 (putative AAA family ATPase RIX7)
- RLP7 (Rlp7p)
- RNA1 (GTPase-activating protein RNA1)
- RPC82 (DNA-directed RNA polymerase III subunit C82)
- RPN1 (proteasome regulatory particle base subunit RPN1)
- RPN10 (proteasome regulatory particle base subunit RPN10)
- RPN11 (proteasome regulatory particle lid subunit RPN11)
- RPN12 (proteasome regulatory particle lid subunit RPN12)
- RPN13 (proteasome regulatory particle lid subunit RPN13)
- RPN14 (Rpn14p)
- RPN2 (proteasome regulatory particle base subunit RPN2)
- RPN3 (proteasome regulatory particle lid subunit RPN3)
- RPN4 (stress-regulated transcription factor RPN4)
- RPN5 (proteasome regulatory particle lid subunit RPN5)
- RPN6 (proteasome regulatory particle lid subunit RPN6)
- RPN7 (proteasome regulatory particle lid subunit RPN7)
- RPN8 (proteasome regulatory particle lid subunit RPN8)
- RPN9 (proteasome regulatory particle lid subunit RPN9)
- RPO21 (DNA-directed RNA polymerase II core subunit RPO21)
- RPS4A (40S ribosomal protein eS4 RPS4A)
- RPT1 (proteasome regulatory particle base subunit RPT1)
- RPT2 (proteasome regulatory particle base subunit RPT2)
- RPT3 (proteasome regulatory particle base subunit RPT3)
- RPT4 (proteasome regulatory particle base subunit RPT4)
- RPT5 (proteasome regulatory particle base subunit RPT5)
- RPT6 (proteasome regulatory particle base subunit RPT6)
- RVB1 (RuvB family ATP-dependent DNA helicase pontin)
- RVB2 (RuvB family ATP-dependent DNA helicase reptin)
- SBP1 (Sbp1p)
- SEM1 (proteasome regulatory particle lid subunit SEM1)
- SGF29 (Sgf29p)
- SIR4 (chromatin-silencing protein SIR4)
- SOK2 (Sok2p)
- SPC25 (kinetochore-associated Ndc80 complex subunit SPC25)
- SPT10 (Spt10p)
- SPT15 (TATA-binding protein)
- SPT16 (chromatin-remodeling protein SPT16)
- SPT7 (SAGA histone acetyltransferase complex subunit SPT7)
- SRB4 (Srb4p)
- SSB1 (Hsp70 family ATPase SSB1)
- SSB2 (Hsp70 family ATPase SSB2)
- SUI1 (translation initiation factor eIF1)
- TAF5 (chromatin modification protein)
- TOM1 (E3 ubiquitin-protein ligase TOM1)
- TSC11 (TORC2 complex subunit TSC11)
- TUB3 (alpha-tubulin TUB3)
- UBC
- UBP6 (ubiquitin-specific protease UBP6)
- UBQLN1
- UBR1 (E3 ubiquitin-protein ligase UBR1)
- UFD4 (putative ubiquitin-protein ligase UFD4)
- UMP1 (Ump1p)
- URA7 (CTP synthase URA7)
- VAM6 (Vam6p)
- VPS20 (ESCRT-III subunit protein VPS20)
- YCK1 (serine/threonine protein kinase YCK1)
